FAD biosynthetic process
Xenopus tropicalis, Gene Ontology annotations

The chemical reactions and pathways resulting in the formation of FAD, the oxidized form of flavin-adenine dinucleotide.

Identifier: GO:0006747
Synonyms: FAD anabolism; FAD biosynthesis; FAD formation; FAD synthesis; oxidized flavin adenine dinucleotide biosynthesis; oxidized flavin adenine dinucleotide biosynthetic process
Parent terms: is a FAD metabolic process; is a flavin adenine dinucleotide biosynthetic process
Aspect: biological process
Evidence codes: IBA biological aspect of ancestor; IEA electronic annotation

Genes annotated directly (1):
- flad1 (flavin adenine dinucleotide synthetase 1): acts upstream of or within, IEA | involved in, IBA
